Human immunodeficiency virus type 1 (CDC-451 ISOLATE): curated Gene Ontology annotations
Source: UniProt-GOA
Evidence codes: ISS sequence or structural similarity

clathrin-dependent endocytosis of virus by host cell (biological process, GO:0075512)
- env (Envelope glycoprotein gp160): involved in, ISS

fusion of virus membrane with host plasma membrane (biological process, GO:0019064)
- env: involved in, ISS

viral protein processing (biological process, GO:0019082)
- env: involved in, ISS

virion attachment to host cell (biological process, GO:0019062)
- env: involved in, ISS

host cell plasma membrane (cellular component, GO:0020002)
- gag (Gag polyprotein): located in, ISS
- env: located in, ISS

virion membrane (cellular component, GO:0055036)
- gag: located in, ISS
